Disease: Galloway-Mowat syndrome 4
Species: Rattus norvegicus
Database: Alliance of Genome Resources disease annotations
Description: A Galloway-Mowat syndrome that has material basis in homozygous or compound heterozygous mutation in the TP53RK gene on chromosome 20q13.
Identifier: DOID:0080246
Synonyms: GAMOS4; TP53RK-RELATED CONDITION
Parent terms: is a autosomal recessive disease; is a Galloway-Mowat syndrome
Evidence codes: IEA electronic annotation

Associated genes (2):
- Tp53rka (Tp53 tumor protein p53 regulating kinase A): implicated via orthology, IEA based on TP53RK (Hsa)
- Tp53rkb (tumor protein p53 regulating kinase B): implicated via orthology, IEA based on TP53RK (Hsa)
